# cataract 5 multiple types

Organism: Saccharomyces cerevisiae S288C
Source: Alliance of Genome Resources disease annotations
Evidence codes: IEA electronic annotation

A cataract that has material basis in heterozygous mutation in the gene that encodes heat-shock transcription factor-4 (HSF4) on chromosome 16q22.

Associated genes (1):
- HSF1 (stress-responsive transcription factor HSF1): implicated via orthology, IEA based on HSF4 (Hsa), Hsf4 (Mmu)

Identifier: DOID:0110255
Synonyms: CAM; Cataract, Marner Type; CTM; CTRCT5; early onset cataract; HSF4-RELATED DISORDER
Parent terms: is a autosomal dominant disease; is a cataract
